Curated Gene Ontology annotations of one organism
Evidence codes: EXP inferred from experiment

cyanuric acid amidohydrolase activity (molecular function, GO:0018753)
- Rleg_6452 (Cyanuric acid amidohydrolase): enables, EXP PMID:28235873

Organism: Rhizobium leguminosarum bv. trifolii WSM1325
